glutathione specific gamma-glutamylcyclotransferase activity
Schizosaccharomyces pombe, Gene Ontology annotations

Catalysis of the reaction: glutathione = 5-oxoproline + L-cysteinylglycine.

Identifier: GO:0061928
Parent terms: is a amidine-lyase activity
Aspect: molecular function
Evidence codes: IBA biological aspect of ancestor; IEA electronic annotation; ISS sequence or structural similarity

Genes annotated directly (1):
- ggg1 (glutathione-specific gamma-glutamylcyclotransferase Ggg1): enables, IEA; ISS; IBA
